Disease: developmental and epileptic encephalopathy 55
Species: Drosophila melanogaster
Database: Alliance of Genome Resources disease annotations
Description: A developmental and epileptic encephalopathy characterized by onset in the first weeks or months of life of refractory seizures, profoundly impaired intellectual development, absent speech, spastic quadriplegia, and dyskinetic movements that has material basis in homozygous or compound heterozygous mutation in the PIGP gene on chromosome 21q22.
Identifier: DOID:0080283
Synonyms: DEE55; early infantile epileptic encephalopathy 55; EIEE55; glycosylphosphatidylinositol biosynthesis defect 14; GPIBD14; PIGP-related condition
Parent terms: is a early infantile epileptic encephalopathy; is a autosomal recessive disease; is a developmental and epileptic encephalopathy; is a Glycosylphosphatidylinositol Deficiency
Evidence codes: IEA electronic annotation

Associated genes (1):
- PIG-P (Phosphatidylinositol glycan anchor biosynthesis class P): implicated via orthology, IEA based on PIGP (Hsa)
